Organism: Homo sapiens
Source: miEAA, miRTarBase mature

microRNAs (1):
hsa-miR-1-3p

microRNA set: CETN3
